microRNA set: axo-dendritic transport
Species: Mus musculus
Database: miEAA, miRPathDB GO Biological process mature

microRNAs (1):
- mmu-miR-16-5p
